Organism: Homo sapiens
Source: CellMarker 2.0
Tissue: Ovary
Condition: Ovarian Cancer

Marker genes (3):
- CD3D (CD3 delta subunit of T-cell receptor complex): experiment (PMID 32193378)
- PDCD1 (programmed cell death 1): reported as PD1; experiment (PMID 32193378)
- CD8A (CD8 subunit alpha): experiment (PMID 32193378)

Cell type: Exhausted CD8+ T cell, Ovary, Ovarian Cancer
Cell Ontology: CL:0000625
Papers: Immunogenomic profiling determines responses to combined PARP and PD-1 inhibition in ovarian cancer. Nature communications 2020 (PMID 32193378)
